Relations of Homo sapiens LCAT in MSigDB transcription factor motif sets, through Pathway Commons

LCAT has its expression controlled by GATA1; HNF4A; ITGAL; KLF12; LMO2; MAZ; PITX2.